Regulation of Chemotaxis (GO:0050920)
Homo sapiens, Enrichr library GO Biological Process 2026

Set type: genes annotated to a Gene Ontology biological process
Resource: http://www.geneontology.org/

Genes (33):
KIF21A, GPR183, ELANE, CCL21, CCL19, EFNB2, PDGFB, TREM2, PDGFRB, PPM1F, CXCR1, P2RX4, USP14, CXCL8, PTPN2, YTHDF1, CXCR2, CCL26, CYRIB, AIF1, P2RY12, PDGFRA, NOVA2, STX3, DUSP3,
F2RL1, THBS1, TGFB1, ADGRA2, RARRES2, CXCR3, MYCBP2, STX4
